microRNA set: D15Ertd621e
Species: Mus musculus
Database: miEAA, miRTarBase mature

microRNAs (3):
- mmu-miR-340-5p
- mmu-miR-17-5p
- mmu-miR-362-5p
